Increased blood urea nitrogen
Homo sapiens, Human Phenotype Ontology gene annotations

An increased amount of nitrogen in the form of urea in the blood.

Identifier: HP:0003138
Synonyms: Increased BUN
Parent terms: is a Azotemia; is a Abnormal blood urea nitrogen concentration

Genes with this phenotype in their diseases (23):
- MRPS7 (mitochondrial ribosomal protein S7): combined oxidative phosphorylation deficiency 34 (OMIM:617872, 1/2)
- SLC2A9 (solute carrier family 2 member 9): Hereditary renal hypouricemia (ORPHA:94088, occasional)
- ERCC8 (ERCC excision repair 8, CSA ubiquitin ligase complex subunit): Cockayne syndrome type 1 (ORPHA:90321, frequent)
- ADAMTS13 (ADAM metallopeptidase with thrombospondin type 1 motif 13): congenital thrombotic thrombocytopenic purpura (OMIM:274150)
- ERCC4 (ERCC excision repair 4, endonuclease catalytic subunit): Cockayne syndrome type 1 (ORPHA:90321, frequent)
- ATP5F1B (ATP synthase F1 subunit beta): hypermetabolism due to uncoupled mitochondrial oxidative phosphorylation 2 (OMIM:620085, 2/2)
- SLC22A12 (solute carrier family 22 member 12): Hereditary renal hypouricemia (ORPHA:94088, occasional)
- CD46 (CD46 molecule): atypical hemolytic-uremic syndrome with MCP/CD46 anomaly (OMIM:612922)
- CFHR3 (complement factor H related 3): hemolytic uremic syndrome, atypical, susceptibility to, 1 (OMIM:235400)
- ELP1 (elongator acetyltransferase complex subunit 1): Riley-Day syndrome (OMIM:223900)
- CFH (complement factor H): hemolytic uremic syndrome, atypical, susceptibility to, 1 (OMIM:235400)
- DBH (dopamine beta-hydroxylase): Dopamine beta-hydroxylase deficiency (ORPHA:230, frequent); orthostatic hypotension 1 (OMIM:223360, 2/6)
- ERCC6 (ERCC excision repair 6, chromatin remodeling factor): Cockayne syndrome type 1 (ORPHA:90321, frequent)
- SEC61A1 (SEC61 translocon subunit alpha 1): hyperuricemic nephropathy, familial juvenile type 4 (OMIM:617056, 2/6)
- C3 (complement C3): atypical hemolytic-uremic syndrome with C3 anomaly (OMIM:612925)
- CFB (complement factor B): atypical hemolytic-uremic syndrome with B factor anomaly (OMIM:612924)
- THBD (thrombomodulin): atypical hemolytic-uremic syndrome with thrombomodulin anomaly (OMIM:612926)
- FAN1 (FANCD2 and FANCI associated nuclease 1): karyomegalic interstitial nephritis (OMIM:614817)
- UMOD (uromodulin): familial juvenile hyperuricemic nephropathy type 1 (OMIM:162000, 6/6)
- CFI (complement factor I): atypical hemolytic-uremic syndrome with I factor anomaly (OMIM:612923)
- CFHR1 (complement factor H related 1): hemolytic uremic syndrome, atypical, susceptibility to, 1 (OMIM:235400)
- SARS2 (seryl-tRNA synthetase 2, mitochondrial): hyperuricemia-pulmonary hypertension-renal failure-alkalosis syndrome (OMIM:613845, 3/3)
- PIGA (phosphatidylinositol glycan anchor biosynthesis class A): Paroxysmal nocturnal hemoglobinuria (ORPHA:447, frequent)
